# DRAP1 (DR1 associated protein 1)

Organism: Homo sapiens
Source: ChEA3, Enrichr query co-occurrence library
Content: the 300 genes that most often appear with the factor in gene lists submitted for enrichment analysis

Co-occurring genes (297):
MRPS12, MRPS7, ITM2C, BHLHE40, CFL1, CSTB, DDR2, LGALS1, NCOA3, PFN1, ACTB, RPS5, MRPL41, FTH1, ALDOA, GAPDH, HSPA8, EPRS1, SH3BGRL3, PKM, DDOST, EDF1, RPS9, RPS15, RPS19,
GPX4, RPL8, TUBA1B, RPL18, PRNP, MT2A, LDHA, HSPB1, PRDX5, RPL35, PSMA7, RPLP2, RPS14, LY6E, RPS2, S100A10, COX4I1, PARK7, GPX1, TPI1, AP2S1, RPL3, FAU, TUBB2A, HSP90AB1,
S100A6, MLF2, TMSB10, ACTG1, GSTP1, S100A9, ATP6V0B, ATP5F1D, RPS21, BANF1, HSPD1, DYNLL1, VIM, GNAI2, RPLP0, PSME1, MYL6, CTDSP2, COX8A, RABAC1, COX6B1, ARHGDIA, DNPEP, CTSD, EIF3K,
PSME2, EEF2, SNRPB, ARPC1B, RPS11, TRAF3, EIF5A, HINT1, HMGA1, EIF3G, RPL27, YBX1, SNRPD2, TUBB4B, PPP1CA, ENO1, RPS3, NDUFA13, CLIC1, MRPL13, DDIT4, PXDN, RAN, BSG, B2M,
MTCH1, EIF4A1, FOS, FOSL1, CIRBP, LMNA, EEF1A1, UBC, RPL27A, CALR, ATP5F1B, RPS24, CEBPB, ATP6V1F, AURKAIP1, RPL12, RPL19, HSPE1, RPL37A, PSMB3, RPL11, RPL38, RPS25, SQSTM1, RPS10,
CDKN1A, JUND, PRDX1, IFITM3, HSP90AA1, NUDC, RACK1, LRIG1, PSMD4, ROMO1, PPP1R14B, PSMB6, EIF1, CCND1, PSMC3, NDUFB10, RMRP, SOD1, RPL13A, OAZ1, ANXA2, AURKB, CST3, TAGLN2, ELOB,
CYC1, S100A11, POLR1G, TUBA1A, CCDC85B, RPS28, NDUFS8, GNB2, NAPSA, TPT1, PGK1, RPL31, RPL36, PPDPF, ATOX1, SF3B5, PSMB4, COX5A, NFKBIA, RANBP1, EGR1, HOOK2, RPL28, STIP1, JUN,
UQCRC1, POLR2L, RPLP1, RPL14, TLE5, RPS20, PCBP1, ATP5PD, IFITM2, GNPDA1, FKBP2, COX6A1, GRN, MRPL12, EEF1D, RPL4, RPL7A, PUF60, NOP10, PRELID1, EMP3, JUNB, PEBP1, RPS13, TSPO,
PSMB10, COX7A2, NDUFB7, P4HB, EEF1B2, IER3, RPL10A, EIF6, UQCRQ, FANCA, ARPC2, ANXA1, GNAS, TXNIP, H2AZ1, COPE, STMN1, PFDN5, COXFA4, PPIB, RPS18, SLC25A5, PSMB5, POLR1B, RPS6,
NDUFA3, NPM1, NDUFB8, GUK1, TALDO1, SELENOW, CD81, RPS29, RSL24D1, ADRM1, TMA7, PSMC5, TIMP1, S100A4, RHOC, CCT7, APRT, RPS8, CDC37, RPSA, SRMS, DYNLRB1, HSP90B1, EFHD2, HNRNPA2B1,
NDUFB9, DNAJA1, EIF3I, RPS16, PRMT1, UQCR10, PABPC1, ATP5F1A, LSM4, NDUFS6, MYL12A, CHCHD2, RHOA, RPL26, POLR2I, RPL18A, HOOK1, ISG15, IMPDH2, CD63, PGAM4, TRMT112, ACTN1, FEN1, CYBA,
MDH2, APOE, RPL6, CKB, ATP5PO, FIS1, HMGB2, STAT1, RPS15A, RPL23, EIF4A2, PFDN2, ATP5MF, VPS28, PSMD2, PRKCSH, CHMP2A, CALM3, ETFB, NDUFA1, HSPA5, PCNA
